Transcription factor: LHX5 (LIM homeobox 5)
Species: Homo sapiens
Database: TransmiR v3, ChIP-seq

Level 2: binding at a promoter supported by high-throughput data (1):
- hsa-mir-4461
